superficial stratum of CoPV
Mus musculus (genes given as human orthologs), Harmonizome dataset Allen Brain Atlas Adult Mouse Brain Tissue Gene Expression Profiles

Set type: tissue
Association: gene-tissue associations by differential expression of gene across tissues
Measurement: gene expression by in situ hybridization

High expression (594):
ABCC8, ST3GAL6, ZPLD1, ANGPTL3, SPATA46, SUSD5, PAQR5, ATR, PHEX, RNASEH2B, ZNF580, ZNF638, SLC30A1, CLPSL2, TACC3, NMNAT1, HP, DDX4, ILDR1, GBP6, TMEM140, ACTRT3, DMRT1, RUMY1, GK,
UCP1, ZBTB6, SPATA19, GRP, CAPRIN2, OTUD6A, GARIN1B, SCAF11, NT5C2, NOP58, ALDH1A2, UBE2L6, ATP2C1, MICALL2, EIF3L, PHAF1, CCDC158, TAAR9, CKMT2, WTIP, HDAC10, APOC4, SLC16A3, DNAH8, CAVIN4,
PGM5, CES3, UVSSA, ZC3H7B, NID1, GPR141, HIPK4, LGSN, C1orf185, TMEM150B, TRIML1, HAS1, CES4A, FAM89A, CYSRT1, RHOH, DUOXA2, RIPK1, FCGRT, IL10, TTPA, GNA12, GRPEL2, EFNA2, SMIM1,
NR2E3, CLEC4M, MAD2L1BP, OTOP3, KLRD1, IGHMBP2, DIAPH3, FAM180A, HES3, SLC26A11, CIMIP6, PIAS2, ZNF35, SNX4, CEL, KCNK6, IL24, IFI16, STK33, WNT3A, BCAS1, UGT3A1, EFCAB7, GPT2, NOTCH3,
ADGRF4, CFL2, FOXD1, MOCS3, RASSF7, TES, MMP10, SLC30A8, ELL3, MINPP1, NUDT17, PRSS58, MMP8, ZNF711, GRXCR1, AP2M1, CFAP276, DSE, CLDN18, PASK, SLC6A12, TMPRSS11F, SERPINB7, CALCRL, AMIGO3,
KATNA1, LBR, KCTD19, SLC38A11, ZNF524, OLFM4, CENPU, C15orf40, AP1M2, PTH2R, RAB19, TMEM64, GDF2, SLC27A3, C7, ACOT8, ITM2A, PROS1, SEMA3F, RPS27L, HAUS3, UNC45B, KNL1, ZNF726, OARD1,
SIX5, RIBC1, CYB561A3, PRDM6, BLOC1S4, DKK1, UACA, MYL9, NR1H3, GPR33, UGT1A1, RAG1, POLR3G, ITK, LCP2, OVCA2, ALG8, THBD, HEXA, RNF141, SLC13A3, FCMR, ACKR5, PUDP, JRKL,
LRCOL1, VWF, RAD51D, PCYT1A, HTRA3, C5orf46, ARSI, AMPD1, AHNAK, NFYC, OAS3, STYXL2, APOA2, OR1M1, KPLCE, MMS22L, BMAL2, CST8, TAF3, TXK, LRRC39, C15orf61, SLC8B1, USPL1, NSF,
ARHGAP30, DENND1C, NQO2, SLC6A13, SMPDL3B, TOMM40L, OPN4, FERD3L, EFEMP1, NKPD1, SPECC1, COLEC12, OR52I2, CTSE, BNC2, PARP10, DPY19L4, MRC1, IL12RB2, OR8H1, PIGN, LTBP4, ABCA1, RHBDL2, POLE2,
TKTL2, OSER1, ENPP1, CSHL1, RAD9B, SPINT1, CAD, STMND1, COL1A1, ALOXE3, COXFA4L3, THOC1, SLC34A2, OR4D5, SPACA7, CCDC110, PRMT7, AMN, CATSPERG, EDN1, MEGF6, ZNF627, CFH, AP1G2, UNC13C,
SUCLG2, CHSY1, ABHD15, NR1H4, ITIH2, RAB20, MXRA8, HEPH, CSTF2, SYCP1, VSTM4, UTP11, ZFYVE19, FCRL1, KIRREL1, ITGBL1, PRR9, TLL1, PWWP3B, SUN5, SPMIP5, NXT2, TENT4B, AEBP1, TMEM52B,
MYOC, GDPD1, KRTCAP3, FN1, UBE4A, MFNG, CTSF, ADAMTSL1, ZNF334, RPP40, KRT8, CCDC121, SPATA21, LIPM, BLOC1S5, GCM1, TEX12, ECM2, SLC10A6, ADAM20, C8orf76, SLC22A25, TMEM221, NIBAN2, MED1,
TBX19, COP1, NMU, SGF29, SH2D1A, REEP3, RNF135, ENG, TAP2, PLAT, RNASE9, HORMAD1, CLEC12A, NEK3, TRIM42, NINL, TTC21B, OOSP2, KCNU1, OLFML3, TXNDC2, PTPMT1, MACC1, ARHGAP28, CCR8,
CCDC17, MRO, RFT1, VAMP5, FAM221A, NEMP2, SMAD7, IL2RA, IL1R1, CENPE, BCHE, CHST6, CDH19, KHNYN, SMOC1, TERF2IP, ELK4, LRG1, SLC6A20, MBTD1, UPK2, NMI, GPA33, MTM1, UGT1A4,
BPGM, PTF1A, IL33R, SELENBP1, ZNF567, CFAP119, SGCE, ALX4, PRXL2C, AZI2, SERPINB13, VPS18, SOAT1, CYP2C8, KLHL42, LRRC19, CITED2, PEX12, NID2, EGFL6, DOCK5, SLC43A1, RENBP, SLCO4C1, ZNF691,
PDCD2L, TEX47, PQBP1, QTMAN, HIGD1C, GXYLT1, CEP192, KRT79, PRKAG3, CIITA, TAAR2, LYSET, FBXL9P, DESI1, NEUROD6, SDHAF2, PTGIS, LRP4, TIFAB, ZDHHC16, TNS3, BARX1, RBAK, STOML3, NFKBIL1,
PFN4, RWDD4, CRY1, SERPIND1, ADGRE5, KRT76, TMEM240, CTSC, TRIM6-TRIM34, METTL15, FBXW5, LCN6, TNFRSF18, PIWIL4, ACTL9, ADGRD1, RBM6, ART1, DTNA, OTOP1, DNAJC19, PRF1, AIRIM, PCCA, FZD2,
CREB5, VCL, ZNF502, ETV2, CIP2A, LY6G6D, SLC26A2, COL13A1, TNFSF15, ZNF496, WNK4, TMPRSS11D, GATA5, OXLD1, NYX, POR, TBX22, KCTD18, MAP7D3, JHY, C2, ACY1, PP2D1, LAMP2, TRIM68,
EGFR, LOC102723899, CYB5R2, RNF111, IGF2BP2, MAD2L1, ALDH7A1, B9D2, CD14, INTS4, GLOD5, CCDC70, PABPC4L, AXL, SMO, MAP3K14, ITGB2, SOCS4, MEGF10, CENATAC, LTBP1, TMEM126B, CHD1, AADAC, LAS1L,
VKORC1, HAL, RXRG, NALCN, INKA1, LILRA5, GEMIN4, NRN1L, APOBEC4, OR3A3, ZNF692, YBEY, PEAR1, MUSTN1, GPR3, NOX4, SPATA4, HTR2C, CSE1L, AXIN1, CLDN17, CPED1, TMC6, SCX, SLC25A45,
GPR108, CPB2, PLD4, OR14J1, TMIE, TIMP1, IGF2, TOX, PRRG4, ADCY10, GZMK, GPR15, ZFP36, CCR2, SLC27A5, ATM, BTC, BST1, DNAJC13, NADK2, ITGB7, CCR9, CFAP20DC, NRL, OR10P1,
SPINT4, HEATR5A, STARD6, TEK, CSRP1, ABCA9, MCM5, TTLL4, ISYNA1, TINAGL1, TEX9, ZCCHC24, HERC6, CSRP3, OR4K5, ESRP2, NUFIP1, GLI2, SFTPD, DSC3, UBXN2A, CD3D, TSPO2, GPR151, RPA3,
RC3H1, PDXP, ZDHHC13, CPA2, LOC152586, COL4A6, ZSCAN29, EPOR, TIRAP, FAAP24, TRIB2, DLEC1, LYZ, MFAP5, FAM13C, SLC25A20, TSSK2, SFRP5, APOA1, RPS14, SERPING1, FIGNL1, PYGL, BMP2, CLMB,
TICAM1, BTN2A2, UBXN10, FGL2, TNFRSF1A, TMEM212, PRDM9, TMEM216, SERPINH1, TCF7L1, SLC37A1, GJB2, PDCD1LG2, ZNF780B, METTL13, CYP3A7, GATA4, GMDS, IL6ST

Low expression (662):
ACTBL2, TMEM273, DNAL1, CTBS, TLX2, SLC24A5, RABGAP1L, SH3PXD2A, C10orf90, RIIAD1, CIMIP5, CCDC122, USP53, STX3, CCDC185, TCFL5, ARMCX5, MSH4, DRAM1, SIRT4, TMEM114, MARS2, VHL, PLSCR4, POPDC2,
ASB14, MRPS25, WDPCP, SPTB, DEPDC7, CLN6, AANAT, THUMPD2, KRT84, MXD3, DNAH6, CEP89, MCTS1, CABLES1, REC114, PRRX1, ADAMTS18, CNGA2, SPRTN, LSM3, KLHL15, MRPS23, RGS20, DRC10, AP1AR,
ALKBH1, ACVR1, PCDHB5, RIDA, FREM1, CCDC178, ZNF408, OTUD4, C1orf74, SRL, MIER2, SLC17A2, STK3, MTO1, ATAD2B, EBPL, SLC25A31, GIMAP4, MATCAP1, DERL3, FAM53C, IFIT1, HMCN1, C20orf96, FHAD1,
CCDC71L, FDXR, FILIP1, ANAPC13, ERI1, B3GAT3, P2RX2, SAXO1, AAR2, TPH1, C16orf86, CSPP1, OR4N5, TIGD3, ALPK2, RPL7L1, COL20A1, INHBA, CCL17, PARP4, LRRC71, AADACL4, NR2C2AP, NFAM1, PRDM4,
PRLHR, HOXD8, GJA3, PRKAR2A, DENND3, AICDA, NCOR1, THADA, OR10V1, PHYKPL, TEX35, STX11, GCNT1, DNAH9, H2AC15, UTP25, CYP24A1, RAB8A, ZNF879, MRPL9, VEPH1, PHOX2A, TRIM27, PYROXD2, RIOX2,
HMBS, QTGAL, RD3, GALC, TNN, ALDH1A3, HOXA2, RAPSN, XCL1, SULT1C2, IL36A, GNG10, ZNF208, NDUFA7, ACACB, METTL9, SLC39A11, ASIC5, DUSP9, HSD17B10, CDCA7, C22orf23, CTDP1, RNF38, TMEM62,
ROR1, ZNF260, CD72, SMIM5, NOTUM, CMPK1, PCDHB1, IFT140, ACADM, TIGD4, SPATA31G1, HOXB3, SRD5A3, THNSL2, SIT1, BIRC5, ATG12, TEX261, DDAH2, CIMAP1C, OTULINL, NPY2R, TXNRD3, GLI1, IBSP,
LMF1, EID2B, VWA5A, CRYBG2, CASC3, ALPK3, CSN2, LRRC14, USO1, PAK6, PIGF, CASP8, SPECC1L, LSM1, ZNF511, RPS17, SELP, OR1D2, ADAM19, BRCA2, MR1, ACER1, PCDH8, ESR2, MFSD11,
REG1A, OBSCN, FOSL1, GRIK4, SPRR1A, NPC1L1, LRRC8D, EMC10, CAPSL, LAMP3, NANOG, DIP2C, GNS, CYB561D2, GHRHR, ANKAR, NAGK, TBX21, TM7SF2, TYSND1, PRAP1, CPA5, RETREG1, TSSK4, OAS2,
TCTN2, TMEM204, HUNK, RPP25L, TEX22, CHST4, GPR6, BMPR1B, TRIM38, SLC5A9, BARX2, LRRC34, PARPBP, OR51I1, GPRIN2, FABP3, GALNT7, BABAM2, NHEJ1, KIF26A, IRF8, F7, POLH, MSRB3, TMEM117,
HOXB8, TTC9C, C9orf85, RBKS, CAPN3, CENPN, NFATC2IP, H1-2, ATG16L1, FKBP11, NOTCH4, PFAS, AKNAD1, CDH15, EPS8L1, EPPIN, MMRN1, PCLAF, SPMAP2, EPHA3, SLC61A1, TYW5, GLG1, TBX20, INTS12,
LY6G6C, L3HYPDH, DMBX1, BBS1, STAG2, FFAR2, STK40, APEX2, PARD3, OSR2, GINS1, TMC4, CDC73, SMG8, FAM181B, TOR2A, LMNTD2, LEMD3, B3GNT3, AQP1, SALL3, INHBE, PGLYRP3, GPR62, LRRC30,
CCNL1, NAV1, BCL2L13, CHST10, PTGER1, TMED3, KRT82, ZNF205, TPP2, CEACAM19, TMEM54, CLDN9, TMTC1, OSM, E4F1, NCF2, PIWIL2, MTRFR, NR0B2, MFSD12, RFXANK, LGALS12, MORN3, FRRS1L, SDF2L1,
GPR82, FPGS, TBC1D10C, DLGAP5, ORC2, PLIN2, ACBD4, TAF1D, PTPN1, LIMD1, COMMD2, C2orf68, ARID3A, MRGPRX3, MOSPD2, HOXB1, NTN3, PRKAB1, IGF1, RHOC, PRSS35, TBX3, IRF1, TCP11L1, MAGOHB,
PRSS50, STAB2, RIBC2, TNFRSF10A, GNAI3, SMARCA4, ZBTB21, GHRH, CCDC18, PUSL1, GFRAL, CFAP300, USP43, TMEM247, ZNF14, SLC35D2, RPA2, KRTCAP2, EIF2S1, RPUSD4, IL6, F11, CHCHD4, CISH, SLC30A5,
CCDC38, SHLD1, PLK3, IPO13, AKR1B1, HACL1, APOBR, BBOX1, CDC14A, XIRP2, MAOA, MGAT2, TPH2, POT1, TCTA, SLC22A16, XRRA1, LRRC27, NSUN6, CHMP2B, PPP1R2, ERN1, ZCWPW2, LOXL2, PPFIA1,
FAM170A, ANKRD61, CXCR1, IGSF5, KBTBD12, VMA22, GM2A, ONECUT2, DNAJB4, PIK3CG, GALNT4, YEATS4, POLI, SRBD1, UBE2Q2, DNAI2, LVRN, PIERCE1, PANX1, PHF21B, CEP55, ALOX5, CCDC32, CD3E, IL20RB,
KATNBL1, FASTKD2, ADAMTS6, MEPCE, OR1S1, EXOC5, BTAF1, URI1, ZNF175, XKR5, PDCD6, FUT4, PCYT1B, DDX11, LRFN3, LSM10, PGGHG, GAS2L1, PRPF18, MGAT4B, CXCL16, POLR3E, GPHA2, SNX31, AMER3,
SMIM7, CEP126, BCL3, DAO, TMEM39B, FGF16, TMEM190, BACE2, SLC44A3, FMNL3, HSD11B1, CYP17A1, PLET1, PADI1, METTL23, CSGALNACT2, LIN9, HPSE2, TNFSF13, MED10, SNRPD3, PGAP3, ZC3H8, PHF8, GPR180,
CEBPA, ZNF592, ZNF697, KCNB2, TMEM266, ART4, MCTP1, CD3G, CRYBA2, COPB2, NODAL, BOC, KLK5, BRME1, SMIM23, CEBPG, PTGS2, RDH5, APOM, DPH7, ALG10, ICAM1, HMGXB3, EDEM1, IPO5,
RAVER1, DHRS7, ATG2A, ADGRG3, GYG1, ZHX3, TOR1A, TMEM121, TRIM72, SLFNL1, RNF19B, UAP1L1, RBM11, KRT35, BEAN1, DYNLT4, SRR, BIN3, IMPG2, HM13, TMA7, LTC4S, MYLK3, HACD1, RYR3,
TMEM209, KPRP, KLHDC1, CRX, PRMT6, FGF8, MKKS, IRGC, WIZ, ALK, CCL3L3, MED21, ZBTB41, ENTPD5, RBBP9, MORN1, DNAAF19, OR4K1, BTBD1, SRSF11, RAC2, CFAP58, LOC100507656, ACTL6A, FRMPD4,
C2CD5, MBTPS2, APOL6, HYPK, GPR61, SPMAP2L, LRRC46, AASDH, ARL6, BICC1, RNASEH1, STK26, SOSTDC1, TMEM186, CEP152, PATL2, ZNF799, HDAC4, UFL1, MREG, MORN5, F5, RALGPS1, UTP18, ME2,
CLOCK, ZNF689, LRRC73, RB1CC1, IFT52, RAB5C, SLC7A5, GNG12, SCEL, ARV1, FAM81B, MYORG, FAM184A, CETN3, ADAM7, KLF11, EMC6, ZC2HC1B, STXBP3, NEXN, PAX4, SLC33A1, CYP4F2, CEPT1, FAM117A,
LOC100130301, HS3ST2, GUCY1B1, MAP9, MIA, ZNF444, EIF4EBP3, IFT27, POLR2B, BTNL9, FSD2, TAS2R7, GEN1, TBC1D19, ODAD3, MGAM, ASCL2, TRMT11, OFD1, POLG2, EVX1, ALG6, KLKB1, ALPG, LCLAT1,
NEURL1B, LRCH2, RPP14, SMYD3, TAPT1, PHF6, CD79B, TARM1, SERTAD2, RDH12, MFRP, CEP295, LSG1, MYRF, OR9Q1, CCDC90B, TMEM69, TYW3, USP50, CHRNB1, ZDHHC24, ZBTB24, PRG3, STAT2, AJUBA,
FOLR2, EIF2A, EHMT1, CCNJ, ZNF395, ACP1, GALNT2, KDM4D, PRDM10, TMTC3, COL5A3, GREB1L
